Organism: Drosophila melanogaster
Source: Alliance of Genome Resources disease annotations
Evidence codes: IEA electronic annotation

Associated genes (1):
- mtDNA-helicase (mitochondrial DNA helicase): implicated, CEC (P{UAS-mtDNA-helicase.A442P}unspecified) PMID:30022066; CEC (P{UAS-mtDNA-helicase.K388A}unspecified) PMID:30022066; CEA (P{UAS-mtDNA-helicase.K388A}unspecified) PMID:22952820; 1 more | implicated via orthology, IEA based on TWNK (Hsa), Twnk (Mmu)

Disease: autosomal dominant progressive external ophthalmoplegia with mitochondrial DNA deletions 3
A chronic progressive external ophthalmoplegia that has material basis in heterozygous mutation in the TWNK gene on chromosome 10q24.31.
Identifier: DOID:0111520
Synonyms: PEOA3; progressive external ophthalmoplegia, autosomal dominant 3
Parent terms: is a autosomal dominant disease; is a chronic progressive external ophthalmoplegia
